microtubule nucleation
Sus scrofa, Gene Ontology annotations

The process in which tubulin alpha-beta heterodimers begin aggregation to form an oligomeric tubulin structure (a microtubule seed). Microtubule nucleation is the initiating step in the formation of a microtubule in the absence of any existing microtubules ('de novo' microtubule formation).

Identifier: GO:0007020
Parent terms: is a microtubule cytoskeleton organization; part of microtubule polymerization
Child terms with annotated genes: microtubule nucleation by microtubule organizing center (4)
Aspect: biological process
Evidence codes: IBA biological aspect of ancestor; IEA electronic annotation

Genes annotated directly (1):
- AKAP9 (A-kinase anchoring protein 9): involved in, IBA; IEA

Genes annotated directly: involved in, IEA (5):
CCDC66, SSNA1, TPX2, TUBGCP2, TUBGCP4

Genes annotated directly: involved in, IBA (4):
- CCDC57 (coiled-coil domain containing 57)
- NEDD1 (NEDD1 gamma-tubulin ring complex targeting factor)
- SLAIN1 (SLAIN motif family member 1)
- SLAIN2 (SLAIN motif family member 2)

Genes annotated directly: involved in, IEA; IBA (4):
- TUBGCP3 (tubulin gamma complex component 3)
- TUBG2 (tubulin gamma 2)
- TUBGCP5 (tubulin gamma complex component 5)
- TUBGCP6 (tubulin gamma complex component 6)

Further genes annotated to more specific terms (4):
MZT1 NIN CEP192 TPPP
